# RNA accumulation: increased (furfural)

Organism: Saccharomyces cerevisiae S288C
Source: Saccharomyces Genome Database phenotype annotations

Genes whose perturbation gives this phenotype (3):
- ADR1 (DNA-binding transcription factor ADR1): unspecified, classical genetics, ADH6 mRNA levels increased by 44.95% relative to wt cells under furfural stress PMID:38239732; unspecified, classical genetics, GRE2 mRNA levels increased by 53.69% relative to wt cells under furfural stress PMID:38239732
- RDS1 (Rds1p): overexpression, classical genetics, enhanced transcription of AAD15 mRNA, a cellular detoxification gene, during middle and late lag pha PMID:37544800; overexpression, classical genetics, enhanced transcription of AAD3 mRNA, a cellular detoxification gene, during early lag phase in furfu PMID:37544800; overexpression, classical genetics, enhanced transcription of MDH2 mRNA, a cellular detoxification gene, during middle lag phase in furf PMID:37544800; 6 more
- YPR015C (uncharacterized protein): overexpression, classical genetics, significant increase in the expression of AHP1, SRX1 and GPX2 mRNAs, encoding oxidoreductase enzymes PMID:37314359; overexpression, classical genetics, significant increase in the expression of ARG1, ARG3, IME2 and LEU4 mRNAs, encoding proteins involve PMID:37314359; overexpression, classical genetics, significant increase in the expression of MTD1 and IMD2 mRNAs, encoding proteins involved in cellula PMID:37314359; 2 more

Parent terms: is a RNA accumulation: increased
